G40926MX
Homo sapiens, Enrichr library GlyGen Glycosylated Proteins 2022

Set type: proteins carrying a glycan
Resource: https://www.glygen.org/

Genes (25):
AGT, AHSG, APOB, APOD, APOH, ATRN, AZGP1, CLU, CP, FLNB, HP, HPX, IFNAR2, KNG1, LAMP2, LGALS3BP, MPO, ORM1, ORM2, RASGRF1, SEMA3F, SERPINA3, SERPINA6, TF, VTN
